Set: PMC7523182-Table 2.XLSX-Lipid Metabolism pathways-NR1H3 NR1H3
Species: Homo sapiens
Database: Enrichr library Rummagene transcription factors
Study: PMC7523182
Set type: gene sets mined from supplementary tables of open-access papers
Resource: https://rummagene.com/

Genes (21):
LPIN2 KDSR SMPD1 PPM1L ABCD1 HSD3B1 ASAH1 GPX7 UGT1A1 HSD3B2 CYP4B1 CRLS1 PLA2G5 EHHADH TSPO VNN1 SEC24B AKT3 APOC3 ACOT12 DGKG
